Set: GOBP_REGULATION_OF_ALTERNATIVE_MRNA_SPLICING_VIA_SPLICEOSOME
Species: Homo sapiens
Database: MSigDB 2026.2.Hs, GO biological process
Description: regulation of alternative mRNA splicing, via spliceosome
Exact source: GO:0000381

Members (69):
- ARB2A (ARB2 cotranscriptional regulator A)
- ARGLU1 (arginine and glutamate rich 1)
- BANP (BTG3 associated nuclear protein)
- CELF1 (CUGBP Elav-like family member 1)
- CELF2 (CUGBP Elav-like family member 2)
- CELF3 (CUGBP Elav-like family member 3)
- CELF4 (CUGBP Elav-like family member 4)
- CELF5 (CUGBP Elav-like family member 5)
- CELF6 (CUGBP Elav-like family member 6)
- DDX17 (DEAD-box helicase 17)
- DDX5 (DEAD-box helicase 5)
- DYRK1A (dual specificity tyrosine phosphorylation regulated kinase 1A)
- FMR1 (fragile X messenger ribonucleoprotein 1)
- HNRNPA1 (heterogeneous nuclear ribonucleoprotein A1)
- HNRNPL (heterogeneous nuclear ribonucleoprotein L)
- HNRNPU (heterogeneous nuclear ribonucleoprotein U)
- KHDRBS1 (KH RNA binding domain containing, signal transduction associated 1)
- KHDRBS2 (KH RNA binding domain containing, signal transduction associated 2)
- KHDRBS3 (KH RNA binding domain containing, signal transduction associated 3)
- MAGOH (mago homolog, exon junction complex subunit)
- NOVA1 (NOVA alternative splicing regulator 1)
- NOVA2 (NOVA alternative splicing regulator 2)
- NSRP1 (nuclear speckle splicing regulatory protein 1)
- PTBP1 (polypyrimidine tract binding protein 1)
- PUF60 (poly(U) binding splicing factor 60)
- RBFOX1 (RNA binding fox-1 homolog 1)
- RBFOX2 (RNA binding fox-1 homolog 2)
- RBFOX3 (RNA binding fox-1 homolog 3)
- RBM11 (RNA binding motif protein 11)
- RBM14 (RNA binding motif protein 14)
- RBM15 (RNA binding motif protein 15)
- RBM15B (RNA binding motif protein 15B)
- RBM20 (RNA binding motif protein 20)
- RBM24 (RNA binding motif protein 24)
- RBM25 (RNA binding motif protein 25)
- RBM4 (RNA binding motif protein 4)
- RBM47 (RNA binding motif protein 47)
- RBM4B (RNA binding motif protein 4B)
- RBM5 (RNA binding motif protein 5)
- RBM7 (RNA binding motif protein 7)
- RBM8A (RNA binding motif protein 8A)
- RBMX (RNA binding motif protein X-linked)
- RBMY1A1 (RNA binding motif protein Y-linked family 1 member A1)
- RBPMS (RNA binding protein, mRNA processing factor)
- RBPMS2 (RNA binding protein, mRNA processing factor 2)
- REST (RE1 silencing transcription factor)
- RNPS1 (RNA binding protein with serine rich domain 1)
- SAP18 (Sin3A associated protein 18)
- SMU1 (SMU1 DNA replication regulator and spliceosomal factor)
- SRRM4 (serine/arginine repetitive matrix 4)
- SRSF1 (serine and arginine rich splicing factor 1)
- SRSF10 (serine and arginine rich splicing factor 10)
- SRSF12 (serine and arginine rich splicing factor 12)
- SRSF2 (serine and arginine rich splicing factor 2)
- SRSF3 (serine and arginine rich splicing factor 3)
- SRSF4 (serine and arginine rich splicing factor 4)
- SRSF5 (serine and arginine rich splicing factor 5)
- SRSF6 (serine and arginine rich splicing factor 6)
- SRSF7 (serine and arginine rich splicing factor 7)
- SRSF8 (serine and arginine rich splicing factor 8)
- SRSF9 (serine and arginine rich splicing factor 9)
- THRAP3 (thyroid hormone receptor associated protein 3)
- THUMPD2 (THUMP domain 2 tRNA and snRNA guanosine methyltransferase)
- TIA1 (TIA1 cytotoxic granule associated RNA binding protein)
- TIAL1 (TIA1 cytotoxic granule associated RNA binding protein like 1)
- TRA2B (transformer 2 beta homolog)
- WTAP (WT1 associated protein)
- YTHDC1 (YTH N6-methyladenosine RNA binding protein C1)
- ZBTB7A (zinc finger and BTB domain containing 7A)
